Disease: ovary adenocarcinoma
Species: Xenopus tropicalis
Database: Alliance of Genome Resources disease annotations
Description: An ovarian carcinoma that derives from epithelial cells of glandular origin.
Identifier: DOID:3713
Synonyms: adenocarcinoma of the ovary; ovarian adenoacanthoma; ovarian adenocarcinoma
Parent terms: is a adenocarcinoma; is a ovarian carcinoma
Child terms with annotated genes: ovary serous adenocarcinoma (2)
Evidence codes: IEA electronic annotation

Associated genes (1):
- cyp24a1 (cytochrome P450 family 24 subfamily A member 1): marker via orthology, IEA based on CYP24A1 (Hsa)

Further genes annotated to more specific terms (2):
bsg, tp53
